Organism: Saccharomyces cerevisiae S288C
Source: Alliance of Genome Resources disease annotations
Evidence codes: IEA electronic annotation

Associated genes (1):
- PHR1 (deoxyribodipyrimidine photo-lyase PHR1): implicated via orthology, IEA based on CRY1 (Hsa)

Disease: delayed sleep phase syndrome
A sleep disorder characterized by an extreme evening preference, sleep-onset insomnia, and difficulty in awakening at the desired time.
Identifier: DOID:0111141
Synonyms: DSPD
Parent terms: is a advanced sleep phase syndrome
